Organism: Homo sapiens
Source: miRecords validated targets

Validated targets (2):
- RBMXL1 (RBMX like 1): PMID 19802518
- CBX7 (chromobox 7): PMID 19802518

microRNA: hsa-miR-421
